Organism: Homo sapiens
Source: Human Phenotype Ontology gene annotations

Genes with this phenotype in their diseases (1):
- ALDH6A1 (aldehyde dehydrogenase 6 family member A1): methylmalonate semialdehyde dehydrogenase deficiency (OMIM:614105, 1/1)

Phenotype: Beta-alaninuria
The amount of beta-alanine in the urine, when normalized for urine concentration, is above the upper limit of normal.
Identifier: HP:0020079
Synonyms: Beta-alanine high in urine; Elevated urinary beta-alanine level; Hyper-beta-alaninuria
Parent terms: is a Increased urinary non-proteinogenic amino acid level
